# JAG1

Organism: Homo sapiens
Source: Harmonizome dataset MSigDB Cancer Gene Co-expression Modules
Set type: co-expressed gene
Association: gene-gene associations by co-expression of genes across collections of microarray samples
Measurement: gene expression by microarray or RNA-seq

jagged 1. The jagged 1 protein encoded by JAG1 is the human homolog of the Drosophilia jagged protein. Human jagged 1 is the ligand for the receptor notch 1, the latter a human homolog of the Drosophilia jagged receptor notch. Mutations that alter the jagged 1 protein cause Alagille syndrome. Jagged 1 signalling through notch 1 has also been shown to play a role in hematopoiesis. [provided by RefSeq, Jul 2008] (NCBI Entrez Gene Database, 182)

Genes (94):
- ABO (ABO, alpha 1-3-N-acetylgalactosaminyltransferase and alpha 1-3-galactosyltransferase)
- AMFR (autocrine motility factor receptor)
- AQP5 (aquaporin 5)
- AQP7 (aquaporin 7)
- ARC (activity regulated cytoskeleton associated protein)
- ATP6V0A2 (ATPase H+ transporting V0 subunit a2)
- ATP6V1B1 (ATPase H+ transporting V1 subunit B1)
- BAHD1 (bromo adjacent homology domain containing 1)
- BCL2 (BCL2 apoptosis regulator)
- BPHL (biphenyl hydrolase like)
- BTD (biotinidase)
- CALCOCO1 (calcium binding and coiled-coil domain 1)
- CD6 (CD6 molecule)
- CHST7 (carbohydrate sulfotransferase 7)
- CLOCK (clock circadian regulator)
- COL18A1 (collagen type XVIII alpha 1 chain)
- COX6A2 (cytochrome c oxidase subunit 6A2)
- CPZ (carboxypeptidase Z)
- CYP11A1 (cytochrome P450 family 11 subfamily A member 1)
- CYP2A6 (cytochrome P450 family 2 subfamily A member 6)
- DAPK2 (death associated protein kinase 2)
- DNAJC16 (DnaJ heat shock protein family (Hsp40) member C16)
- DPT (dermatopontin)
- ECE1 (endothelin converting enzyme 1)
- ECE2 (endothelin converting enzyme 2)
- ENTREP1 (endosomal transmembrane epsin interactor 1)
- EXTL3 (exostosin like glycosyltransferase 3)
- F7 (coagulation factor VII)
- FDXR (ferredoxin reductase)
- FNTB (farnesyltransferase, CAAX box, subunit beta)
- FOSL1 (FOS like 1, AP-1 transcription factor subunit)
- FUT6 (fucosyltransferase 6)
- GJB5 (gap junction protein beta 5)
- GLE1 (GLE1 RNA export mediator)
- GPATCH8 (G-patch domain containing 8)
- GRIK5 (glutamate ionotropic receptor kainate type subunit 5)
- GRIP2 (glutamate receptor interacting protein 2)
- HOXD4 (homeobox D4)
- HTR4 (5-hydroxytryptamine receptor 4)
- HTR7 (5-hydroxytryptamine receptor 7)
- IKBKE (inhibitor of nuclear factor kappa B kinase subunit epsilon)
- IL13 (interleukin 13)
- ITIH4 (inter-alpha-trypsin inhibitor heavy chain 4)
- JAG1 (jagged canonical Notch ligand 1)
- JRK (Jrk helix-turn-helix protein)
- KLHL18 (kelch like family member 18)
- KRT33A (keratin 33A)
- KRT86 (keratin 86)
- LTBP4 (latent transforming growth factor beta binding protein 4)
- MC2R (melanocortin 2 receptor)
- MC5R (melanocortin 5 receptor)
- MFN1 (mitofusin 1)
- MPP2 (MAGUK p55 scaffold protein 2)
- MSX1 (msh homeobox 1)
- MT4 (metallothionein 4)
- MYO9B (myosin IXB)
- NCKIPSD (NCK interacting protein with SH3 domain)
- PAX8 (paired box 8)
- PAX9 (paired box 9)
- PAXIP1 (PAX interacting protein 1)
- PCGF1 (polycomb group ring finger 1)
- PIGB (phosphatidylinositol glycan anchor biosynthesis class B)
- PIGR (polymeric immunoglobulin receptor)
- PIK3CB (phosphatidylinositol-4,5-bisphosphate 3-kinase catalytic subunit beta)
- PLEKHB1 (pleckstrin homology domain containing B1)
- PRKACA (protein kinase cAMP-activated catalytic subunit alpha)
- RAP1A (RAP1A, member of RAS oncogene family)
- RPS6KB2 (ribosomal protein S6 kinase B2)
- SDC3 (syndecan 3)
- SEZ6L (seizure related 6 homolog like)
- SH2B1 (SH2B adaptor protein 1)
- SLC16A5 (solute carrier family 16 member 5)
- SLC22A24 (solute carrier family 22 member 24)
- SLC22A6 (solute carrier family 22 member 6)
- SLC24A1 (solute carrier family 24 member 1)
- SLC2A1 (solute carrier family 2 member 1)
- SLC30A3 (solute carrier family 30 member 3)
- SLC4A3 (solute carrier family 4 member 3)
- SPEF1 (sperm flagellar and cilia associated 1)
- STK17A (serine/threonine kinase 17a)
- SULT2B1 (sulfotransferase family 2B member 1)
- TBC1D22A (TBC1 domain family member 22A)
- TBX5 (T-box transcription factor 5)
- TMCC1 (transmembrane and coiled-coil domain family 1)
- TMEM11 (transmembrane protein 11)
- TMEM94 (transmembrane protein 94)
- TMPRSS6 (transmembrane serine protease 6)
- TNFRSF25 (TNF receptor superfamily member 25)
- TUBGCP4 (tubulin gamma complex component 4)
- WDR62 (WD repeat domain 62)
- ZKSCAN3 (zinc finger with KRAB and SCAN domains 3)
- ZNF133 (zinc finger protein 133)
- ZNF500 (zinc finger protein 500)
- ZNF592 (zinc finger protein 592)

Link: http://www.broadinstitute.org/gsea/msigdb/cards/MORF_JAG1
